Organism: Mus musculus
Source: Enrichr library Allen Brain Atlas 10x scRNA 2021
Set type: marker genes of a cell type
Resource: https://portal.brain-map.org/

Up-regulated or higher (40):
- mt-Nd1 (NADH dehydrogenase 1, mitochondrial)
- Ralgapa2 (Ral GTPase activating protein, alpha subunit 2 (catalytic))
- Lrba (LPS-responsive beige-like anchor)
- Uty (ubiquitously transcribed tetratricopeptide repeat containing, Y-linked)
- mt-Co1 (cytochrome c oxidase I, mitochondrial)
- mt-Nd4 (NADH dehydrogenase 4, mitochondrial)
- Focad (focadhesin)
- Lpp (LIM domain containing preferred translocation partner in lipoma)
- Asic1 (acid-sensing ion channel 1)
- Gk (glycerol kinase)
- Slc22a23 (solute carrier family 22, member 23)
- Wls (wntless WNT ligand secretion mediator)
- Extl3 (exostosin-like glycosyltransferase 3)
- Ptpn3 (protein tyrosine phosphatase, non-receptor type 3)
- Rreb1 (ras responsive element binding protein 1)
- Kcnh5 (potassium voltage-gated channel, subfamily H (eag-related), member 5)
- Faf1 (Fas-associated factor 1)
- Lrrk2 (leucine-rich repeat kinase 2)
- mt-Nd3 (NADH dehydrogenase 3, mitochondrial)
- Baz2b (bromodomain adjacent to zinc finger domain, 2B)
- Dock7 (dedicator of cytokinesis 7)
- Diaph2 (diaphanous related formin 2)
- Vav3 (vav guanine nucleotide exchange factor 3)
- Zfp40 (zinc finger protein 40)
- Arhgap20 (Rho GTPase activating protein 20)
- mt-Atp6 (ATP synthase 6, mitochondrial)
- mt-Cytb (cytochrome b, mitochondrial)
- mt-Nd2 (NADH dehydrogenase 2, mitochondrial)
- Gpcpd1 (glycerophosphocholine phosphodiesterase 1)
- Prcp (prolylcarboxypeptidase (angiotensinase C))
- mt-Co2 (cytochrome c oxidase II, mitochondrial)
- mt-Atp8 (ATP synthase 8, mitochondrial)
- Adcy8 (adenylate cyclase 8)
- Mir124a-1hg (Mir124-1 host gene (non-protein coding))
- Cspp1 (centrosome and spindle pole associated protein 1)
- mt-Co3 (cytochrome c oxidase III, mitochondrial)
- Bcas3 (BCAS3 microtubule associated cell migration factor)
- Ccdc136 (coiled-coil domain containing 136)
- Lrrc8b (leucine rich repeat containing 8 family, member B)
- Zcchc7 (zinc finger, CCHC domain containing 7)

Down-regulated or lower (610):
1110004F10Rik, 1500011B03Rik, 2210016L21Rik, Ablim1, Acadl, Actb, Actg1, Actr2, Actr3, Ago2, Ahi1, AI413582, Akap11, Akr1a1, Aktip, Aldoa, Alg2, Amph, Anp32a, Ap1s1, Ap2a2, Ap2m1, Ap3s1, Aplp2, Araf,
Arf3, Arfgef3, Arhgef9, Arih1, Arl2bp, Arl3, Arl8a, Arl8b, Arpc1a, Arpc2, Arpc5l, Asxl2, Atcay, Atp5f1a, Atp5f1b, Atp5f1c, Atp5f1d, Atp5f1e, Atp5if1, Atp5mc1, Atp5mc3, Atp5mf, Atp5mg, Atp5mj, Atp5pb,
Atp5pd, Atp5pf, Atp6v0e2, Atp6v1a, Atp6v1b2, Atp6v1c1, Atp6v1e1, Atp6v1f, Atp6v1g1, Atp6v1g2, Atxn7l3b, Azin1, B230209E15Rik, B230219D22Rik, B4galt6, Bag4, Basp1, BC005537, Bcas2, Becn1, Bend6, Bex2, Bex3, Bnip3l, Bpnt2,
Brk1, Cab39, Canx, Caprin1, Capza2, Castor2, Cbarp, Cbx1, Cbx5, Ccdc124, Ccni, Cd47, Cdc123, Cdc42, Cdip1, Cdk5r1, Cds2, Celf4, Cend1, Cenpv, Cep170b, Cfap36, Cfl1, Chchd10, Chd3,
Chl1, Chmp3, Chmp4b, Chp1, Cibar1, Cisd1, Clcn4, Clip3, Clpp, Clta, Cltb, Cmpk1, Cnbp, Cnih1, Cnot6, Cnrip1, Copg1, Cops9, Cox14, Cox5a, Cox5b, Cox6a1, Cox6b1, Cox6c, Cox7a2,
Cox7a2l, Cox7b, Cox7c, Cox8a, Coxfa4, Csde1, Csnk2a1, Ctxn1, D8Ertd738e, Dcaf7, Dctn4, Ddx24, Ddx3x, Dlg4, Dnaja1, Dnajb14, Dnajb6, Dnajc5, Dnm1l, Dpysl2, Dtx3, Dynll1, Dynlrb1, Eef1a1, Eef1a2,
Eef1g, Eef2, Eid1, Eif1, Eif1ax, Eif1b, Eif2s2, Eif3a, Eif3h, Eif4a2, Eif4g2, Eif4h, Eif5, Eif5a, Eif5b, Elavl3, Elob, Eloc, Emc7, Eno2, Enox1, Ensa, Eny2, Epb41l1, Epm2aip1,
Eps15, Evl, Fam133b, Fam168b, Fam171b, Fam174a, Fau, Fbxw2, Fem1b, Fgfr2, Fis1, Fkbp1a, Fkbp8, Flywch1, Frrs1l, Fth1, Ftl1, Rufy3, G3bp2, Gabarap, Gabarapl1, Gabarapl2, Gap43, Gas7, Gdi1,
Gdi2, Ghitm, Glp2r, Gm10036, Cycs, Gm10073, Gm10076, Gm10684, GM20388, GM26694, GM26848, Gm43713, GM47283, Gmfb, Gmps, Gnao1, Gnb1, Gng3, Gnl3l, Gpx4, Grb2, Gsk3b, Gt(ROSA)26Sor, Gtf2a2, Guk1,
H2aj, H2az1, H3f3a, H3f3b, Habp4, Hdac11, Hdgf, Hdgfl3, Heph, Higd1a, Higd2a, Hint1, Hmgb1, Hmgn1, Hmgn3, Hnrnpa1, Hnrnpa2b1, Hnrnpa3, Hnrnpc, Hnrnpd, Hnrnph2, Hnrnpk, Hnrnpul2, Hp1bp3, Hras,
Hsbp1, Hsp90aa1, Hsp90ab1, Hspa4, Hspa4l, Hspa8, Idh3a, Idh3b, Ids, Ift20, Igip, Impact, Ina, Jak1, Jph4, Jund, Kcnab2, Khdrbs1, Kif5a, Kifap3, Klc1, Klf13, Kras, Lamtor4, Lgi1,
Lonrf2, Lrpap1, Lsamp, Macroh2a1, Map1a, Map1lc3a, Map4, Map7d2, Mapk1, Mapk8ip2, Mapk8ip3, Mapre2, Marcks, Matr3, Mcrip1, Mdh1, Mff, Micos10, Mlf2, Mllt11, Mmd, Mob4, Morf4l2, Pfn2, Mrfap1,
Mrpl41, Mrps12, Mrps18a, Mrps21, Mt3, Mtcl1, Mtpn, Myef2, Myl12b, Nap1l5, Napb, Nav1, Ncald, Ncbp2as2, Ncdn, Ncor1, Ncs1, Ndel1, Ndrg3, Ndufa2, Ndufa5, Ndufa6, Ndufa7, Ndufb10, Ndufb3,
Ndufb5, Ndufb7, Ndufb9, Ndufs6, Ndufv3, Nedd4, Nedd8, Neurod2, Nicol1, Nisch, Nlgn3, Nlrc4, Nmt2, Nova2, Nucks1, Nudcd3, Nudt3, Nxf1, Oaz2, Ogfrl1, Orc5, Otub1, Pacsin1, Pafah1b2, Paip1,
Paip2, Pak3, Pcbp2, Pcnp, Pdap1, Pds5b, Pdxp, Pebp1, Peg3, Pfdn1, Pfdn2, Pfdn5, Pfn1, Pgam1, Pgk1, Pgm2l1, Pgrmc1, Pitpna, Pkig, Plekhb2, Pmm1, Pnma8b, Pnn, Ppia, Ppm1a,
Ppm1b, Ppp1ca, Ppp1cb, Ppp1r2, Ppp2ca, Ppp2r1a, Ppp2r2c, Ppp3cb, Prdx5, Prelid3a, Prkar1a, Psip1, Psma1, Psmb1, Psmd7, Ptges3, Ptma, Ptms, Pura, Purb, Purg, Rab11b, Rab11fip2, Rab12, Rab14,
Rab1a, Rab2a, Rab3a, Rab7, Rabgef1, Rac1, Ralbp1, Rasgef1a, Rbbp6, Rbx1, Rchy1, Rheb, Rhoa, Rnf10, Rnf11, Rnf14, Rnf187, Rnf208, Rnf220, Rnf227, Rp9, Rph3a, Rpl10a, Rpl14, Rpl17,
Rpl18a, Rpl19, Rpl21, Rpl23, Rpl24, Rpl26, Rpl27a, Rpl28, Rpl29, Rpl3, Rpl32, Rpl35a, Rpl36, Rpl37, Rpl37a, Rpl38, Rpl4, Rpl41, Rpl5, Rpl6, Rpl8, Rpl9-ps6, Rplp1, Rprml, Rps14,
Rps15, Rps16, Rps19, Rps23, Rps24, Rps25, Rps27a, Rps27rt, Rps29, Rps3, Rps4x, Rps5, Rps8, Rpsa, Rrm2b, Rrp1, Rsbn1, Rtcb, Rtf1, Rtl8a, Rundc3a, Sarnp, Scamp5, Scoc, Selenof,
Selenok, Selenot, Selenow, Sem1, Septin3, Serbp1, Serf2, Serp2, Set, Sh3bgrl3, Skp1, Slc16a2, Slc22a17, Gda, Slc25a3, Slc25a4, Slc48a1, Smarca2, Smdt1, Smim10l1, Smim12, Smim13, Smim48, Sms, Snf8,
Snrk, Snx10, Snx3, Sod1, Spag6l, Spin1, Spop, Add1, Srp9, Srsf1, Srsf3, Ssr1, St13, Stmn1, Stmn2, Stub1, Stx12, Stx1b, Stx7, Sub1, Sult4a1, Sumf1, Sumo1, Sumo2, Swi5,
Syngr3, Taf1c, Tbca, Tecpr2, Tgoln1, Thra, Timm13, Timm8b, Tle5, Tm2d1, Tma7, Tmem130, Tmem191, Tmem234, Tmem256, Tmod2, Tmsb10b, Tmsb4x, Tmx4, Tomm20, Tomm22, Tomm70a, Tpi1, Tppp, Tpt1,
Trappc6b, Trim32, Trim35, Trim44, Tsc22d1, Tsn, Tspyl1, Tspyl4, Tuba1b, Tuba4a, Tubb4a, Tubb5, Tulp4, Tusc2, Txn2, Uba52rt, Ubb, Ube2d2a, Ube2d3, Ube2e1, Ube2l3, Ube2m, Ube2ql1, Ube2w, Ubl3,
Ubqln1, Uchl1, Uhmk1, Uqcr10, Uqcr11, Uqcrh, Uqcrq, Usp22, Usp50, Vamp2, Vamp4, Vdac1, Vmp1, Vps29, Vti1b, Wbp2, Wdr89, Yaf2, Ybx1, Ypel3, Ywhab, Ywhae, Ywhag, Ywhaq, Ywhaz,
Zbtb20, Zbtb7a, Zc3h15, Zcchc18, Zcrb1, Zfand5, Zfp106, Zfp512, Zfp664, Zmat2

Gene set: Mouse 234 L3 RSP-ACA
